Brucella abortus S19: curated Gene Ontology annotations
Source: UniProt-GOA
Evidence codes: ISS sequence or structural similarity

protein homodimerization activity (molecular function, GO:0042803)
- hemF (Oxygen-dependent coproporphyrinogen-III oxidase): enables, ISS

cytoplasm (cellular component, GO:0005737)
- ctrA (Cell cycle response regulator CtrA): located in, ISS
